Transcription factor: RAD21 (RAD21 cohesin complex component) (part 5 of 5)
Species: Homo sapiens
Database: TFLink, small- and large-scale evidence

Targets, continued:
PLXNB3, CCNE1, GRID2IP, CXCL6, BAZ1B, SPMIP5, CAPS2, VPS37A, GABRG1, MTA3, SLC38A12, TRPC5OS, TANC1, ADAMTSL4, SHANK2, KXD1, OGA, BCL6B, CDKN2B, TMEM229B, PCK1, ZNF83, ELP3, LZTS3, ZNF426,
RNF112, PSMD6, YAF2, DMD, ATP6V1G2, HLA-DOA, CAPRIN1, ANXA9, CSAD, NRXN1, RPS4Y1, CD1D, SRA1, ZNF441, PTCH2, UGT1A8, WDR3, ZNF460, LRRC8B, ISM2, TTC36, PSG2, KIF13A, PCSK6, UACA,
SIPA1, ADGRE2, MST1R, EPS8L3, UQCRC1, CLCN5, GNAO1, KLHL8, NT5C2, H1-3, LYPD2, TMEM164, H3-3A, MSH6, ZNF670, SYNC, DNAJC1, TOGARAM2, CLTC, CCDC120, CCDC175, CTNNBIP1, LHFPL7, OLFM2, RLIG1,
ACSL5, USP2, TMEM86A, NWD2, METTL17, RPL4, NPC2, RIBC1, PIK3CD, GLCCI1, NEXMIF, C10orf55, TMEM150B, C15orf61, CYP7A1, PCK2, OST4, KIR3DL3, TBX6, TOMM5, CDK10, RNF168, DNAJC25-GNG10, SNX6, TECPR1,
ZBTB48, GLRA1, CA5B, PAM, HAVCR2, APOBEC3B, OR6Q1, TMED7, ALDH1A2, TRIM45, POLR3A, TIMM10B, NR2C2AP, RDH11, GDF5, TRAJ61, ZNF611, CRYGS, C4orf50, TRBV5-3, EPHB1, UNKL, DPP8, CIITA, KCP,
VAMP8, IL6, RPS16, HIGD2A, TMEM87B, FAXC, ZNF839, ACP2, CACNB3, ITGB1, CHGA, PCARE, TRAJ41, CCER2, ZC3HC1, RPL41, SMC1A, GLE1, TRGV1, SRP9, SPI1, REEP3, SPOCK1, CENPB, BCLAF1,
IQSEC1, DNAJB6, METTL27, ASS1, STAP2, TMEM45A, ARRDC3, CHMP2A, JRK, FAM218A, PXT1, APPL1, NIBAN2, TULP4, ZNF93, SEMA3C, UBA2, LINC03042, ZNF695, KICS2, BPHL, RRM2B, SPATA6L, DNAH17, EVA1C,
DHFR2, CDK5RAP3, PLCE1, KLK6, PLA2G5, GALNT16, CCL18, SLC71A3P, GSTA4, KCTD19, PRKAG1, RETREG1, PALLD, GPR68, MUCL3, IGSF11, CRIPTO, PLEKHG4B, ZNF618, CDKN1C, TXNRD3, TRAV2, TMEM138, KLHL24, RGS8,
ACSM1, SAMD12, PRR14L, FKBP3, DMRTB1, RRAGB, MAST3, NNMT, CTSG, PARD3, TTC28, MEGF11, HLA-F, SHCBP1L, TOX, F10, BUD31, XKR5, IZUMO2, FLOT2, OMA1, FOXL1, CEACAM21, TIGD6, OSBPL7,
HHIP, KCNIP4, HABP4, RBBP5, CPNE6, NOTCH3, C3orf49, PCYOX1L, ZDHHC12, NTSR1, ZNF668, GMPPB, BCL2L15, CHCHD10, ENSA, IL9, FOXD2, IGHV1-24, GOLGA5, RNF225, PHB2, COL22A1, SLA2, SBK3, KCNK6,
ACVR1, DACH1, ST6GAL1, OSBPL8, NODAL, PSG8, GAB4, XPA, PNPLA1, MRPS31, CPTP, TMPO, WWC3, SLC7A13, MAL, SH3RF2, KRTAP2-1, SERPINA1, NPHP4, GINS3, SLC29A1, ZNF281, RNF24, RASA3, APTX,
USP34, ZNF286B, MEI1, ETFBKMT, DNAJB4, DIMT1, HECTD3, ZNF567, NTS, EBNA1BP2, MARK1, UFC1, CCNO, FUCA2, ENPP3, DMXL1, TNNT1, SMPD4, NAALADL2, PAH, NDNF, STIP1, BDH1, MYC, CCL1,
MDN1, CNN1, STX12, SEPHS1, DCAF8, ASIC4, RTTN, ATF2, NCKAP1, RDH10, FGF1, ACKR1, SNAP47, TTC21B, SNX12, LONP2, TIMM8A, RPL32, MTRNR2L1, RBP5, PALD1, MYCT1, AP1S1, NTAQ1, DMTN,
TRMT44, G2E3, ADAM10, RUFY4, NUP133, CD2AP, RGS4, METTL13, ST3GAL4, DHRS4, ANXA6, CHMP1B, DCAF8L1, MOK, ATP8B2, STOX2, AGPS, NKG7, GPR137, ZBTB35, GCM1, BCAT2, SLC4A1AP, MRPL52, ATN1,
FKBP4, CYP2R1, MBOAT2, GLCE, FOXI3, PGM1, TIGD3, ZNHIT2, ORC4, FSTL5, SLC4A11, COMMD1, TATDN3, PFKM, NDUFA9, SDF2, LAMB2, POMP, SNX7, UNC5D, TMEM201, WDR74, ALS2CL, LITAFD, DTX1,
NPM2, NFYC, SMIM29, LILRA2, SFI1, OBI1, NPBWR1, FKBPL, MSRB1, ARHGEF18, PAQR4, RTL8C, RANBP2, TRIM55, ATP5PO, BSDC1, FLOT1, PPIE, CUTC, PGCKA1, COL18A1, TEX10, BAG2, VWA8, CCDC152,
FAM216B, TMED2, ANK2, NRCAM, SEMA3G, MDP1, ALDH8A1, ADRM1, NFKBIL1, CDH4, PELP1, ZNF174, RHOC, NHLRC4, ROPN1L, ORMDL3, NCS1, ACBD7, H2AC7, HMGN2, RCE1, CHD4, TAF4, PLB1, DYNLT2,
VCF2, EFCAB7, IL16, RAB1B, VAMP4, NLRP2, AFP, FNBP1, HSF2BP, FYB1, HLCS, RAMAC, RAB6D, MBL2, GALNT4, FSTL4, CREBBP, ZNF70, NELFE, ANKRD50, CHST1, RAB27A, KRT72, PRKCA, GHRL,
PAGE4, SOX8, ZNF774, ZMIZ1, NUP35, EPHA1, DCTN2, LEMD3, MCTS1, DUSP22, FAM3C, C2orf81, CDH26, LRRC37A3, KIAA1328, GDF1, LAGE3, TMEM255A, MED15, GNPTG, MAML1, AGFG1, DPP4, CBR3, CNOT10,
TRAIP, CLDND2, HTRA3, ZBED4, TRIM8, CDR2, PLEKHG1, DTX3, ZFP28, C6orf47, UBE2N, ZDHHC16, RNLS, GET4, VMA21, DENND2D, NAA15, RUMY4, REL, DDIT4, ULBP1, CRIM1, PIP5K1A, GCNT4, IFT140,
TRAV34, TF, SMG1, PWWP2B, APOC3, IL1RAP, APOBEC3F, PPIC, LAMP3, ZNF75D, TOB1, PIWIL3, AHR, ASCC1, ACCS, SLC28A1, CREB3, GCSAML, CCNDBP1, DYNLL1, CTXN1, SPAG9, NRG3, CUL4B, SLC16A11,
SNAPIN, CSPG5, MSC, PARS2, HIKESHI, FBXW12, NOVA1, MCAM, PNPT1, GRK1, DTWD2, AIMP1, RPS14, PSG5, KAT8, PLEK2, BLNK, TMEM41B, ELL, TMCO4, OLFM4, TSPO, WNT11, SLC5A3, TNFRSF1B,
PCDHB8, GLT6D1, AP1S3, CREG2, AEBP1, KLHL18, ZNF860, AIP, SLC31A1, ITGAX, SENP2, TJP3, IFITM1, TAFA2, GTF2H4, SPCS1, JAM2, H2AC18, ZFAND5, JMJD4, IST1, PANK1, COL12A1, SPAG6, NCAPH,
NOCT, MARK3, PPARG, DNM2, CLDN14, PLEKHS1, SOX13, MS4A3, TYW3, PSME3, PCSK1, TNFSF4, CCDC85A, TRIOBP, ADGRA3, RASSF3, USHBP1, ANKRD34C, ZNF324B, TSLIG1, TMEM101, AGBL5, SAMTOR, CSMD3, NPY1R,
TRIM37, NPPB, DDHD1, MARCHF2, CERK, PURG, E4F1, GADD45A, ANKRD36, PGM2, SNX18, USP29, CSPG4, HYAL1, LRATD1, CRELD1, RNF38, CXorf38, PAPOLA, ACOT7, FAM204A, CCND1, SSMEM1, ASTE1, GABBR1,
MCCC1, TUBG2, SLC16A1, R3HDM4, B3GNT8, NDC80, PUM2, CISH, ZNF550, ADGRF3, OR51I2, MTF2, GTF2F2, SYNGR3, USP8, LRRC4C, CCDC39, TNN, TSPAN33, CYB561D2, NALF2, DOCK6, MYL10, ZBTB17, SLC35H1,
GABRR2, ZNF383, LCNL1, RTL8B, WDR17, CEP120, TREX1, GPR12, ANGEL1, ZNF793, CENPN, TMSB15B, ZFP69, MAG, FGD6, EPGN, FAM81B, WSB1, KIAA0586, KCTD11, GYPC, NT5DC3, TAF15, AGER, NVL,
SLC41A2, ARFGEF3, MISP3, IL13RA2, DVL3, ZBTB7A, C6orf62, ABLIM3, LTB, OR10AD1, RPL27, CGB1, TYROBP, NLRP5, ATG4D, CDCA8, MCOLN3, GPSM1, CD79B, CDK17, SLCO1B3, MESP1, FZD8, ADPGK, TRMT2A,
PTPN6, ATP6V0D2, PKP3, NEMF, BCL2L14, THAP3, PGBD2, SLC12A9, MIMS2, XBP1, IFNL2, DCTD, SBF1, CATSPERQ, SHMT1, LRRK1, C3orf22, TRAF5, IGF2BP1, HR, SLC34A2, ATP9B, TRBV6-2, ANKRD13C, PAX8,
FAM161B, PDCD2L, MICU2, LGALS4, PWP1, TOR1B, CCL17, C10orf105, STX18, PIK3C2A, IRF8, CHIT1, SDS, HYI, CD37, TMEM54, PEX11G, MFAP2, PODN, FCHSD1, ZNF816, RAI1, FES, RPS6KL1, MUTYH,
UBA1, CHUK, PKD2L1, CCDC196, CMKLR2, TMEM213, FOLR3, CNBP, ACADM, TRAV40, ABCB8, ADORA1, SLC23A2, FGR, MYO18A, PRRG1, NRIP2, CAPN15, VNN1, DDX21, ZNF592, SDHAF1, SPHK1, MYO7A, MCU,
NRBF2, MIX23, CCT5, AMBP, VPS53, SYNE2, S100Z, MED29, ARHGAP36, SH2D7, NMRK2, EIF3A, ST14, LARS2, PLTP, FNIP1, KLF8, TCF23, TMEM52B, SLX9, POPDC1, NPIPB2, BOD1L2, RAF1, METTL16,
COG1, FBXW11, NLRP6, TBX1, TSPAN10, HAND1, NCALD, CENPV, PTPRK, HTR2A, GNG3, CPNE9, HOXB6, SMIM20, FXYD6, CDH22, DVL2, ANKEF1, EYS, RGS2, FAM111B, ZNF200, ZNF827, SDC2, L3MBTL3,
CDC50B, CCDC167, IL13, STAR, TSSC4, WDR97, MYL4, SARDH, PACRGL, GEMIN5, OTUD6B, BRMS1, HEXIM2, ESCO2, GABRA5, ARGLU1, OGFRL1, BMS1, RAB17, LINGO4, WDR1, ZFC3H1, LPCAT2, NUDT8, PRRT1B,
KCNJ4, COPS5, KIFAP3, GSTA1, S100P, CLVS2, NDUFA7, TRAF7, INTS10, SLC39A9, MYLIP, CHRDL1, HMGCR, PROM2, C2orf76, DUSP26, ADAMTS17, NDUFA10, VIPAS39, CTXN2, PDZD2, GYS1, IRF4, PPM1H, ANAPC2,
PLPP6, RAD21, HMOX2, CCDC180, PTPRB, MPZL3, ZNF396, HEMK1, ZKSCAN4, FDX1, DOCK3, SAG, VIRMA, ENOX2, GPRIN2, SPARCL1, CC2D2B, XRRA1, CXorf58, CLBA1, COTL1, NXN, CRYZL1, PKMYT1, SYT16,
C19orf73, TMEM132B, STARD3, EIF4A1, PIK3C2G, NPR3, PAPOLB, CLEC16A, CYTH4, UTRN, GNG13, NSG2, PWP2, SPATA9, POU3F2, CACNG8, RFXAP, RUFY2, CAD, NFIB, HMG20A, XPNPEP3, ZNF599, COCH, CR2,
EXOSC4, GPATCH1, TSPAN31, SLC5A7, GPRC5A, TXN2, HINFP, RANGAP1, PIP4P2, C8orf88, FBXL8, AGK, FOXD4L1, TACC2, IQCB1, MRPL16, PRKCB, MYOF, ZBTB5, KIRREL1, B4GALNT2, RS1, ZC2HC1A, NEDD8-MDP1, GNG4,
PPP2R2C, YIPF7, PPIH, RPS6KA4, SLCO1B1, GULP1, ZNF681, IFNB1, TMEM42, KCNH1, OLFML1, TBC1D10C, VPS37D, IGHD3-9, RAB14, VANGL1, ZCWPW2, LRRC8C, DEF8, MT-CO1, ZNF639, ADGRB3, CTDSP1, ROBO4, CEBPG,
C8orf58, MAPK1, KCNAB1, C18orf54, B3GALNT1, FAIM, TCEA2, CCNB1, MMUT, GALNT10, PLCG2, SMU1, ETV2, USP41P, ZNF165, SLC8A2, MIPOL1, ATP2C2, FCN2, RPRD1A, ASH1L, TUBB8, SARS1, HKDC1, LY9,
UROC1, ATF7IP, ATOH1, KBTBD7, MRPL17, MYO18B, LRATD2, CENPO, STOX1, PDHB, DPCD, HNRNPAB, IGLJ3, CBX3, EIF3F, L3HYPDH, HRG, ZNF653, ZNF717, TNRC6C, CCN4, CAMSAP3, TVP23C, ESM1, MRPS22,
MSLN, MDGA2, HMCES, TLE1, FRMD5, FOXP4, SLC26A7, ZNF154, WNT5B, MSANTD3, SUPV3L1, AQP8, NAXE, FCER2, MAP7D3, TACC1, GRPEL1, CPOX, ASZ1, CDK13, RHOH, SERPINE2, GAK, ZNF419, TTC27,
C1QC, DAZL, CGAS, CCR2, KIF15, MED26, SHISAL2B, GSTO2, ZUP1, VEZF1, C11orf91, ZNF596, TXNDC11, UFSP2, MON1A, PRKAB2, GPR15LG, INTS6, CCDC179, PPFIA1, FBXO28, WDR45, UBE2L3, KCTD2, SNRPD1,
NCK2, ZNF468, GPR61, RANBP6, TMIGD3, MYG1, IGKV6D-21, DDX47, TMEM232, SLC8B1, LARP6, FAM135A, KLHL2, TRBV25-1, RPS6KC1, SP2, ZNF410, WEE1, EIF1AX, LIN28B, MYBL2, DCSTAMP, RAMP3, RNPS1, MC4R,
RPL17, RANBP1, ZNF852, CYP17A1, EIF3H, UBE2J2, KLB, ANKRD16, RNF5, RBMXL2, STOML2, ANKZF1, IFT122, CIMIP2A, TRIM36, AFF1, RPL39L, COL20A1, PTP4A3, VPS51, KRT38, AGBL1, LRP2BP, KRTAP10-12, AP2A1,
RAP1GAP, LIG3, A2ML1, SLC16A2, SNX9, C1orf21, COPG1, C8orf82, BEND5, THBS1, CYBRD1, TUFM, PAK5, CCDC138, SLIRP, PEG10, GNAT1, NOL6, FAM13C, DAD1, PMCH, CDIPT, ERMAP, B3GAT2, RTN4RL2,
PSMB7, CDIN1, NTSR2, SLC2A12, PARP16, MRPS9, B3GNT9, NEK6, GIMAP1, CYP4F12, TRBV5-5, WDR18, CCR4, RPUSD1, LOXHD1, TANK, ZHX1-C8orf76, LIG4, SAFB2, MSL2, ZNF91, CD19, SIKE1, ZDHHC11, SP3,
NDRG2, AGL, FAM8A1, FOXN4, DNAJC22, CSNK1A1, MDFI, SORCS1, PALB2, RXYLT1, ZNF287, FOLR1, NPSR1, MTTP, PCDHB16, IRX1, AP4M1, GNA14, MCMDC2, LY6G6D, IGLV4-3, RGS10, RAE1, ATXN7, CCNB2,
RUMY2, IFT70A, DLG4, LACTB2, SEC22C, S100A3, DLGAP3, INPPL1, RAB6A, RIMBP2, EPHA8, PRSS46P, PEPD, LNX2, LRRC26, GLRA3, CYP1A2, FLRT1, GIMAP7, FCHSD2, OLIG2, SLC35F1, NTAN1, CUX2, PLEKHJ1,
COPS2, SAMD14, EEF1D, TSPAN5, TNFRSF6B, LRRC73, CACNA1C, SLC4A7, BRCA1, PET100, OR4S1, TIMMDC1, EZR, MAP2K4, LXN, MTNR1B, CRACR2A, ATP5MC1, EIF2B4, GUSB, TMEM51, IGLV1-51, NWD1, SPIN2A, RFX2,
EEF1B2, PTHLH, ARB2A, EOGT, FGF22, TMEM192, PEA15, TMEM200B, MTBP, ALG1, AGPAT1, FAT4, SPRR2A, CSNK2A3, RPS3, VPS33A, RUFY1, CYP51A1, HLA-DPB1, MARVELD3, UNC5A, CZIB, UBE3D, IL10RA, AKR1D1,
IGFBP2, TOR1AIP1, DMBT1, CRIP1, ZNF227, GDPGP1, RABGGTB, CDIP1, DNAJC24, ELL3, CAPS, DNPH1, ODC1, TSPOAP1, SPACA9, CFAP100, SAA2, MAP2K6, ZNF785, LRRIQ1, ADAM9, SNRNP35, KCNT1, MACROD2, KLK13,
FAM131A, VAV2, FFAR4, GBP3, CTHRC1, KCNA6, CIBAR1, ZCCHC24, DCDC2, ADRA2B, LRIG2, FAM3B, QRFP, ERI1, CABIN1, SPTAN1, GPATCH2, SERPINA6, RHOJ, UBE2M, KPNA1, GOLGA7B, FAR2, PEX11A, GNPDA1,
XRCC3, LTA4H, ULBP3, LLGL2, SLC9D1, ZNF788P, IQSEC2, TEX101, PITPNM1, HS2ST1, CMKLR1, KCNJ5-AS1, UBAP2L, CALM2, TK1, ATOH8, SLC23A3, HSPB1, CIAO1, PI4K2B, CXCL16, RHOT2, WDR27, CLDN4, ACAD10,
ATCAY, AP2A2, ERBB3, RUBCN, PHYHIPL, COPS7A, CRYBA2, TEAD2, FKBP10, CIMAP1D, LCN15, AASS, ANKRD20A3P, STRN4, ZNF677, BSND, NEUROG2, ECSIT, KRI1, PEX2, HES4, CASP2, ZC3H7A, MYOM3, LHX5,
PGK1, NCBP2L, HS3ST6, NR1H3, TLCD2, PHKA2, PTPRA, ZBTB37, EIF3B, SLC39A3, ZNF507, APRT, CHST12, MYH14, DCAF10, GIGYF1, TBX10, GPANK1, P2RY14, ZNF763, PECAM1, CDCA2, EPS8L1, OR1L6, POLN,
RRP9, RNF14, TMEM185B, GPHRA, TRDJ3, TMCC3, IGF2BP2, MYCBP2, CNIH2, WNT5A, TPD52L2, ADAM32, PPA2, ARHGEF12, SVBP, CHRNE, IGSF10, GNS, PITPNA, TUBGCP5, RLN2, PIMREG, CAPN13, SULF2, EMD,
SASS6, ROBO2, GABRB1, AIDA, LOC730098, LRRTM1, SLITRK6, ODR4, LIAT1, ARHGDIB, GLOD4, BRK1, PHF23, PRR12, PANK3, GSK3A, UBR2, USP4, BARD1, PCLAF, CHRNA3, HMGN3, RAB40B, TMEM239, CYP3A43,
LRRC8A, PLAG1, NOC4L, RFC2, ARIH2OS, SEMA5A, NUDT3, HOXA7, NAP1L1, DNAJB9, NEUROD4, LMNA, PCDH1, SLC4A1, CST6, CHCHD3, FAM76A, NT5C1A, GRID2, IGSF1, PTK6, GMDS, ATG3, KCNE5, ZNF747,
CFAP20, SERPINA12, UBE2V2, ANKIB1, SERPINB6, BRSK2, HOXA3, TMEM38B, STXBP1, DIRAS2, KAZALD1, F13A1, LPAR1, DRC9, MAN2B1, MYO1F, GPAA1, CHCHD2, FBXL3, TMEM108, HES6, OR1J1, UGT2B10, IZUMO4, FLT3LG,
MYO1C, ZNF581, ADGRF2P, ZNF322, LRRC49, CDHR3, TMEM247, NDUFS7, CA11, TNNI3K, ATXN2, FOXL2NB, ITPRID1, TDRD3, PARP3, WLS, DUSP10, TRMT112, PDXK, IFI27, ZNF555, KYNU, ITPKC, TWNK, PRMT1,
METRNL, KLHL10, SLC25A46, ZNF516, EAF1, ZNF593, ANP32E, CERKL, MVB12B, ECI2, ARHGAP9, MID1IP1, TRGV4, GBX2, FDPS, S100A8, MRPL50, GPR27, ANKRD2, LRSAM1, BEAN1, ARMC1, ALOX12B, CNMD, ZFYVE27,
ZFP1, P3R3URF, ARCN1, CRKL, MRPL27, ARID3C, C10orf143, ICAM4, RETREG2, PTPN2, IDH1, GTF2A1L, PCED1B, ME2, AKAP6, CAPN14, ANKRD22, RNF10, H2BC21, PPP1R1B, H2AZ2, ATP5IF1, CLSTN1, NANOS3, MYRIP,
ACSM4, CYP39A1, PLEKHA7, RNASE4, MAPK7, RUNDC3B, MRPL41, SERPINB7, PLEKHG3, KRTAP7-1, IER3, WIPI1, MT1A, BMP8A, WIPF3, CTSC, WNT3A, PLLP, MAPK14, SLC37A2, ETV6, SCAMP3, PLEKHA2, TRAJ22, INAFM2,
TRAV18, NDUFAB1, SPATA13, PHF8, KIRREL3, CADM2, TRBV2, TAF10, TRBV7-1, STAU1, RASL11A, BLTP3B, LCMT1, PREP, MRPL33, KATNB1, SRGAP2, RP1, AVPR2, LYZL4, MAEL, CCAR1, LUC7L2, RBM34, CLASP2,
ADD1, SEPTIN5, IFT54, CACYBP, CENPX, VGLL3, HSD17B11, ODAD4, ANO4, IGLV1-44, C3orf86P, SYNPO2, RAP1B, SULT1C2, PARD6G, MXD3, FRYL, RNF113A, ZNF195, FBXW9, ATG9A, RRM2, TMCC2, KIF13B, RREB1,
PRKCZ, VEGFA, PSD, FOXC2, SNX11, FER1L5, TRAJ59, AP1G1, INPP5A, WAPL, LHFPL3, SCUBE1, ANKRD35, KCNA4, PPP2R5E, COXFA4L2, CLUH, GPR87, CDK5R1, ZNF202, ZNF248, STARD7, XYLB, RPL39, DENND4A,
ZNRF3, MGAT5B, CXCL2, ZPLD1, SCX, PLCB2, APOBEC3D, TIMM8B, NHSL2, NPHP3, GAPT, BTG2, ACSM3, CIROZ, TEX19, ABCA1, NIPSNAP1, DRC7, CREB3L4, BAHCC1, AP1G2, SYN1, GSDME, HOXC8, ACER1,
ABCB1, MT1G, ENTPD8, XPO1, PSTPIP1, CD163, SNX5, ANKLE1, ZNF232, CCDC88B, MCEMP1, WNK2, EEF1E1, MED13L, PHF21A, CYLD, SHCBP1, GTF2H1, COL3A1, SLC10A3, SLC35A3, KCTD18, PCDHGB1, FAABTP, BCL2L11,
PTK7, ZFAND6, SSBP2, ZNF264, SPSB1, HCST, CCDC18, PCDHB10, MGST1, NXPH2, BMP3, LY6G5B, NSL1, MRPS6, GMPR2, PTPMT1, MMP24, GCC1, FAM110A, OLA1, TTLL7, DAZAP2, GLIS3, RPL9, HGD,
ZKSCAN1, CENATAC, SEMA4A, TMEM106A, MORN2, NEURL3, ZNF543, YWHAE, RBM26, TMEM171, PLA2G4B, TPMT, FER, VAMP7, NBPF11, GAS1, NOC2L, PPFIBP2, HSP90AB1, TADA1, AGFG2, TTLL9, ENY2, BLK, LTBP2,
LETM1, POLR3C, TLN1, LRRN1, NDRG1, TTC34, LYPD1, HIF1A, ZNF34, GABPB2, CAPN10, MRC2, CNP, C20orf96, CEP63, RCSD1, TMEM62, GGCT, RBP4, IGLV2-23, GFI1, TOMM20, SLX4IP, MTHFD1L, PERP,
SELENOV, ZNF697, MROH7, RCAN2, TMED5, KLHL4, HRK, ERICH6B, CFAP251, MYT1L, CAMK1D, GSTM3, IGHV7-81, CA3, MAN2B2, TRIB3, ANKRD46, PLBD2, GP1BB, RUNX2, SUPT3H, PRSS48, DENND4B, RNASEH2A, ZNF584,
HTT, BAIAP2L1, HEPACAM, PDHX, CAPN5, CTBP2, TRIM46, AOX1, STK17B, WARS2, BCAS4, RAB3D, SCRT2, CLN3, ZNF735, NOD1, EN2, DNMT3A, SGSM3, SAR1A, PSG1, PHKG2, SLC47A1, PLK5, KCNT2,
AADAC, NDUFA3, OPALIN, LRRC4, IRS1, COXFA4L3, SUGCT, NT5C, TAPT1, DDAH1, LRR1, HPDL, TOX2, NALCN, ZNF625-ZNF20, SUCLA2, LTC4S, C5orf22, TNIK, COG5, PRND, GCFC2, GPD2, FLRT2, RPS6KA6,
ITGB1BP1, COPS6, SERTM1, DRAXIN, CYP4F8, HPS4, ZNF274, PPP1R7, TBC1D5, TMEM233, MAT2A, MRPL32, ZNF433, TNFRSF25, PHAF1, SLC43A2, TEDDM1, P4HA3, PHF21B, NEK10, PRPF31, ZBBX, SCARF1, HDDC2, TRMT1L,
IGFL4, CDKN1A, PSMC4, BRIX1, ADCY1, RHOBTB2, HERC4, SAMD15, PARVB, SPAG17, TMX4, CYP2A7, PYCR1, ANGPTL8, NETO2, PIK3IP1, CEACAM7, CYP26C1, SLC22A16, KRT32, DGLUCY, IGSF9B, FLRT3, GAB2, PIGW,
DTL, WASHC5, C11orf68, CDC5L, ZNF558, MGAT1, CADM4, BPIFB2, MPV17L2, SETD7, PAEP, TICRR, SSTR5, MTIF3, DPP6, NOP9, UTP20, ADO, SMCO1, CYP4A22, CA5A, ARID5B, ITIH3, BTF3L4, SLC25A1,
AZGP1, AQP6, ZSCAN22, SNX19, SDAD1, TC2N, ZNF80, NXT1, ZNF813, ASB16, HBA1, PCDHB7, OSBP, TNRC18, TLCD1, MRPL19, PBXIP1, CTNNA1, NET1, SVIP, CYP2J2, CCM2L, SSBP1, STAM, NGRN,
MTSS1, SH3BP1, UXT, SLC17A5, PPIG, XCR1, EMC2, ARFGEF1, DAB1, MORN1, VKORC1L1, YES1, TKT, IRF2, FXR2, TRAV1-2, MARCKS, TOP1MT, ELF4, NAPEPLD, H1-2, INTS9, ZSWIM4, BCKDK, ARL4C,
ZFAND4, CASP5, DTNA, CYP2B6, EP300, EXOSC10, HAP1, C1QTNF4, KLHL12, BST2, TRIB1, ARHGEF7, DAW1, TMEM115, GET3, SCYL3, CACNB1, PECR, ELOA, ZNF585A, EEF1AKMT4-ECE2, ARPC5L, PPP5C, CKLF, PBK,
SHC4, SRSF8, ESYT3, VMAC, RARS2, TPCN2, JAG1, KIAA0825, DUSP7, DCAKD, ANKRD1, AHSG, GRB7, UQCR11, STX7, AURKA, RND3, CLIC1, AP1M2, TRAV5, EXOC3L4, PSMB11, PCMT1, PIAS1, MLXIPL,
KCNS1, PUM3, RPS25, COMMD3, C16orf89, SURF6, PRR15, B4GALT1, NUP210L, HSPB3, MEIOB, NME2, EEF2K, TRAJ39, HDC, SULT2B1, HNRNPUL2, RNF121, SHISA7, ZNF462, MAVS, BST1, PRKDC, PACRG, FLNB,
TBC1D10A, ZDHHC4, PSMA1, SMIM10L2B, FRMPD4, API5, IRF9, PTPRCAP, MARCHF7, LRRC46, LIN54, WDR31, CHRM3, SGK1, CAV3, UNC79, SUZ12, RPP21, RGS7BP, MRRF, TBX22, SREK1IP1, SMARCD2, FBXO38, PRAME,
TEX9, MYBPC2, XRCC5, FBXL17, SPRY1, GLG1, FAM110C, SLC16A3, GMEB2, NEDD4, DNAAF8, MACF1, PACS1, GPR85, TM4SF4, SERPIND1, NUDT16, PTPA, CHRAC1, MORF4L1, CLRN1, CCDC71, PDE11A, GNPTAB, IFI30,
IL3RA, SIPA1L2, LRCH3, HPS6, ATAD1, ACLY, LDHB, FABP5, KPTN, DISC1, ZNF189, CMPK1, PDIA5, ACOT12, FBXL22, SAFB, CFAP210, MMACHC, TRAK1, ZNF721, ZNF334, H2AZ1, CFAP119, CDKN3, KIF3C,
TMED6, TM6SF2, RHBDL2, WDR11, PLA2G3, ELP2, LOC400499, KLHDC2, CXCL1, GABRP, LTK, PWWP3B, IBA57, CYP24A1, DEFA5, GPR173, MPHOSPH6, WDR53, GPR88, SLC67A2, PELI2, LDAH, SLC25A12, PPP4R1, DIS3L,
NSMCE3, PRAMEF17, SCHIP1, IQCN, ACTN4, CAP2, FUNDC1, CD302, MYL5, RPL35A, NMUR1, ASB9, C17orf67, NUDT14, SYF2, GPR6, IER3IP1, PSMD8, NAMPT, PAX7, TLCD3B, RIC8A, DPAGT1, PAAT, ZNF333,
ZCCHC12, PMF1, SHISA9, SMYD1, PCM1, NAT8, KIAA2012, COMMD7, OARD1, TRIM32, PILRB, NRARP, RPAP2, SYT10, LTV1, SNRPC, KLRC3, SERPINB5, PMS2, PACSIN1, HNRNPD, NCF2, TRAK2, ZMIZ2, SDF4,
ZNF19, ZNF789, CD81, ZNF583, TM9SF3, TNPO1, CEP44, FAM237A, IFI27L1, TPSB2, MYMK, WFDC6, UBN1, GPD1, TRAPPC11, SLC66A1LP, ZNF704, GPR107, GBX1, KLHL6, ZNRF1, MT-ND6, MICU1, MBD1, RADIL,
PIK3R2, ARF4, SMAGP, POLR2C, RGCC, LSM12, NCEH1, HACL1, MAP3K15, CIT, TIE1, FAM185A, CCDC80, SLC7A8, RPL13, DNAJB1, GNA11, LRIF1, MORF4L2, TTLL11, ABCE1, MNT, MCCD1, TMEM70, TMEM200C,
AKT1, ACTR10, SMOX, ENPP6, C3orf80, MCC, MMRN2, RFPL2, STEAP3, ILKAP, IKBIP, DDX5, ZNF655, UGT1A3, SLC10A7, NMRAL1, HORMAD2, ARL6IP6, HSD17B4, ACVR2B, APOBEC3H, TIMM17B, BYSL, SYS1, PYCR3,
HBB, MAF, CXCR4, ZNF684, NRM, CLCN3, NHLRC2, CDH5, ZNF148, PDCD7, CARD8, HTR5A, C19orf44, NFAT5, PARP12, SLC2A6, SPINT1, PLEKHO2, DGKI, ARHGEF3, RAPGEF3, PRSS38, SCAF1, CTNNBL1, TEC,
CFAP68, REELD1, COQ6, TMEM68, TMEM128, RAB8A, CCNB3, TUBA1A, UBE2E3, NGFR, RASL10B, SIAE, CORO6, SNX20, GCGR, RPS24, SP9, RIDA, C1QTNF9, RIPOR1, ABCA6, DCLK3, CARD16, SPTBN2, GPHA2,
FAAP24, RPRD2, PAIP1, PSMD2, PEX39, TWIST2, POM121L2, CLEC11A, OS9, GATA4, HYPK, NARS1, SCARB1, POFUT2, ZSWIM8, TPX2, NKPD1, NDUFB5, MVD, INTS6L, CALR3, ARSJ, TCIRG1, DNAH14, SOX12,
ZNF485, AK9, DGKG, CP, ALDH6A1, SECTM1, PPM1K, CYP4B1, KLHDC10, KCNH2, PRDM7, USP25, ZC3H13, PTRHD1, PAX5, IKBKE, TMEM60, CAPG, TRBJ2-1, TSTD2, MMP20, CCDC61, SCNN1D, ZNF878, INPP5K,
MFSD6, TRAV25, HEXA, BBOF1, KCNJ2, UCK2, USP22, ZBTB46, IDS, CRYBG3, PITX1, CPNE3, PRDM13, PTGES3L, RARS1, C2CD2L, TTYH2, STOML1, GTF3C3, NTN1, OR4N2, ZNF800, POLE2, MYL6, PXMP4,
ANKRD54, SLC36A1, DHRS13, CD244, OXLD1, ASB1, DHX29, SAA2-SAA4, SUN2, DPP3, TNFRSF1A, DNAAF11, PIGM, TMEM41A, XYLT2, FCGR2A, CCER1, KIF14, SF3A3, TFRC, UBA3, TIMCC, UFL1, YIPF6, GBP4,
LOC645967, PCDHA3, LAMA1, NRG2, TNS3, CYYR1, RTN3, PIBF1, TASOR2, RAPGEF4, CCDC112, HARS1, ZNF197, ICAM1, GART, FBXL14, POPDC3, NOC3L, CEACAM19, DSC2, ZNF836, MAGI1, DENND6B, ZNF302, NHLRC3,
GGACT, SFPQ, PIK3CG, SH3TC1, SSBP4, BPNT2, CORO7, ATF6, BHLHE40, UHMK1, KDELR2, AKAP7, HCFC1, FAM169A, VDAC3, STK17A, ZSCAN1, PHLDA1, CFAP45, ALG10B, RPAP1, DSE, OR10D3, ACBD5, SLC14A2,
RAB11FIP4, IL13RA1, MAF1, TRIP12, ERCC4, H2BC3, EPHX3, SLC2A4RG, CTCF, IQGAP3, SH3KBP1, SERBP1, SBNO1, TIGAR, TSN, SYT4, REEP1, KRT79, MAP3K4, NPM1, BDKRB2, ZNF784, ZNF430, POLR2J2, TMEM38A,
NXPE2, GAD2, PNMA8A, MAP3K20, ZC3H11A, MTOR, NMT2, FAM177A1, MST1, TMSB4X, GPR148, NUMB, TTC23, SRSF9, SLA, RFFL, ESRP2, TBC1D2, ZNF778, ALG1L1P, PHACTR2, WDR75, SLC32A1, RYR3, EMILIN1,
LMOD2, SLC9C2, CXCR6, RMND5A, ANKMY1, PLAU, EIF3G, EMX1, ACO2, MAFA, GOSR2, ARL5C, RGS20, SQSTM1, FERMT2, OXSM, MIDEAS, SEC31B, RPS28, CRTC3, SERPINA9, PROS1, PI3, CACNA1D, KCNJ12,
WNT8B, EGFR, PSME2, ANKH, KIFC1, NKX3-1, MICOS10-NBL1, CHAD, RNF145, ZSCAN2, SKIC8, PLEKHM3, MYSM1, PFN1, ADGRL3, PHOSPHO1, PRDM11, SEPTIN11, AP2M1, ZNF597, GALNT18, CDK5RAP2, ITK, NKAIN2, PHACTR1,
OLIG3, ENTREP2, AHCYL1, LGR4, ID2, ZNF367, RCCD1, LSR, RASGRP1, NLRP14, NDUFAF4, VPS35, CHCHD7, HBS1L, SLC26A11, CHEK2, HTR3D, AGO2, A3GALT2, HECTD1, GLTP, EBF2, CWC22, CRISP2, DNTTIP2,
KCNH3, ADGRL2, LIM2, BLOC1S4, LMTK1, FBP2, RPS17, PPM1J, PLEKHM1, VKORC1, NDUFAF3, HSPB2-C11orf52, MAFB, ZP3, MAFK, MXI1, DRG2, FAM186A, ACACA, FGFRL1, FMNL2, EPS8, DNAL1, OR56A1, KIF5C,
SCML2, PI4K2A, PDZRN3, DCUN1D2, OPN4, PARP6, XPO5, DGAT1, PFDN1, HESX1, ZNF461, STXBP6, GPR157, VGF, RIMKLB, TMEM185A, STRA6, LRRC7, PDE4DIP, CUL3, MAGEB6, TMX1, HOXA11, PSMA6, SLC20A1,
CRNKL1, FAM3A, GPI, IFT56, DORIP1, FBXO6, DUSP9, PSORS1C1, TSKU, CNOT7, PIM1, IFT27, FSD2, SATB2, SLC45A1, MTPAP, ZNF711, MAFF, SHH, DUS3L, ARNT, GRINA, A2M, TAF6L, INTS3,
BEND2, RAB40C, ZNF483, KREMEN2, GOLIM4, VPS4A, CACNG2, SPAG4, TSPAN9, ITGB5, USP51, KRABD1, MLN, KISS1R, DAG1, ELMO1, CRX, RNPC3, ABI3, FPGS, SQOR, IQCM, TMEM248, TIMP1, FANCG,
CCDC126, C22orf42, MAPKAPK3, DYNC2I2, USP32, PGD, PHF7, CLDN9, GPNMB, CLIP4, FBXL6, ZNF776, DENND10, NEFM, TXNRD2, ZKSCAN5, CPEB3, NKX2-5, TGM4, ZC3H3, SLC5A11, BAG3, STKLD1, RFX8, CORO7-PAM16,
ATG9B, SNRPF, KCNK1, BPTF, C1QTNF9B, ZNF569, GCNT3, ERGIC2, EREG, SOCS5, LGR5, THRAP3, IFNA2, CREBZF, CUBN, SYCE3, HOXC6, BAIAP3, CCDC134, ARRB2, SPINK9, CRAMP1, CHCHD6, GTF3C5, CFAP184,
BNIP1, HEXB, FHIP2A, ZFYVE1, SMAD4, FSIP1, FLYWCH2, FBXO4, DNAJB11, TMEM143, UCK1, STAT4, AACS, ZSCAN30, PEX7, KMT5C, KLHL13, SOX1, ASPN, DNM1, BLOC1S5, SLC6A13, ESF1, RIMS2, CD80,
ALG11, REN, FUNDC2, AKT2, ZNF181, NUB1, EDEM3, SMARCC1, ZNF346, SND1, PPP1R12A, BMPR1B, UBE2T, UQCRH, RRN3, MAPK11, CCDC32, MRPL54, DOK4, PRIMPOL, WDFY4, MAP3K9, BHMT2, ALDH1B1, EVI5,
SPPL2C, PARP8, CDK5, HDDC3, ERCC8, FAM187A, TRPM6, CDC7, MSX1, DHX8, RASL11B, METTL21A, CA9, FAM25C, KATNA1, SIK2, FAM163B, TRAJ12, CC2D2A, DMRT2, BRWD1, TMEM169, OASL, PTGES2, OR6K6,
MED16, BMPR2, SLC22A7, KIAA1755, SLK, LRRC4B, ZBTB24, GSTA5, REC8, ZSWIM7, GPR132, SSH2, STEAP1, SEC24A, CARS2, CALHM3, VTI1B, BAZ1A, FBXO44, UGT2B17, TMEM102, PCDHGA8, HCFC1R1, TRBV20-1, XPC,
ATG2B, MAP3K7CL, CA13, MYDGF, SRGAP2C, EXD3, TOMM70, TMEM242, KAT7, APOBEC1, POLR2E, SIT1, EMC8, APOL2, FNDC9, RECK, TSPAN11, SERPINA7, MPPED2, SEC16A, DOCK8-AS1, CCAR2, PAQR7, PARG, SCN1A,
SEMA6A, UBE2U, IFT81, TUBA4A, ZNF749, CDK15, RASD2, RAD18, TOMM40L, DCLK2, DSTYK, RHBDF1, ZNF256, H2BC26, C5, C20orf203, SLC44A2, IL18, SGMS2, MYO9B, RNPEPL1, MGST2, IL32, XRCC1, ZER1,
USP20, MTMR4, ATP1B1, UBXN6, TMEM175, PPFIA4, STAB1, PTS, DUSP15, TDRD15, SLC4A10, TNS4, LARP4B, KBTBD4, HTR2B, TRPV3, DHX30, HCN3, SPP2, TKTL2, HACD1, AMER3, CATSPER4, REV1, EIF3L,
CYP11B1, ZNF446, NKD1, RHBDL3, JRKL, ATP6V1C1, ZNF43, EGLN1, TXNDC12, PDHA1, FMOD, OVGP1, ICAM3, IRF3, SHISA4, ARF5, NOS1AP, STAU2, IHO1, NID1, CYB5B, GKAP1, VSTM2L, DERL2, H2BC17,
AKAP17A, TRBV4-2, SLC26A2, EI24, PER1, CD74, CD6, HOXD10, SSB, SGO2, BTD, ZNF169, NDST3, FXYD3, TESK2, CSRNP3, UQCRC2, EBF1, NREP, TREM2, OAS3, SFTPC, DERA, SOST, C2CD4C,
TIMM22, TUBA3C, PYURF, GID4, TRIM52, DET1, PRR5L, LGALS1, FRMD8, IGSF21, CDC40, INSL4, SLC40A1, NRDC, ERV3-1, PUSL1, PIP5K1B, NICOL1, INTS7, NF1, LTO1, ASB13, AKR1B1, NR1I3, CIMIP1,
ECD, ZP2, PIGX, PTPRS, FSTL3, EDN2, SYT12, HNF4G, TRBV5-7, RPL26L1, DLL1, USP27X, AKR1B10, ZNF320, STXBP2, ACTR6, COX7A2, GSPT2, CD72, CA2, COXFA4, TAGAP, TRAJ48, LOXL2, FCHO1,
TASOR, ARHGEF19, ATP11B, CCNT1, LMNTD1, MCM4, AQP1, BNIP2, ARHGAP21, NANOS1, CDK6, TNIP2, TMEM154, C8orf48, NPFFR1, GALNT1, NDUFA13, KALRN, MYO10, M6PR, APOB, KIAA1217, CCS, C16orf86, SMCO2,
C9orf153, ALG8, NXT2, SACK1H, CBLN2, GPR155, FAM111A, TRAJ23, STK40, OR4K1, TRIM66, FBXL7, TAL1, IGKV1-6, LILRB4, MSR1, ZC3H10, RPS23, SCAP, BORCS8, PIK3R4, TMC7, LDLR, PGGHG, EXO5,
NDUFB11, BEND6, HAPLN2, LYSET, FAM110B, BEND4, SERPINB2, TBC1D16, TRPS1, RMDN2, SLF2, SVEP1, NCR3LG1, WHRN, ANKRD42, DHX33, ITPRIPL2, ORC6, FKBP1A, SLCO1B7, NDEL1, TERF2IP, HILPDA, SC5D, BMP8B,
TNNI3, ZCWPW1, PGBD4, NUP107, MSRB3, STK25, CSNK1G1, SASH3, MEFV, CRLS1, TTBK2, CSH2, COX7C, TXNDC2, CYS1, GSDMD, ABHD14A-ACY1, ZC3HAV1L, TDRD6, CYB5A, NUP62, THAP5, GDPD2, DNAJC12, ALPK1,
PCDHA2, TRAJ46, SYNCRIP, PPP1R3D, TAF9B, TUBA1C, CEP72, TMEM130, CEP126, MS4A7, NRSN2, CILP2, GABRB3, IKZF1, TNKS, SOWAHB, ZNF652, LCTL, PRDX6, GNGT2, DDX27, PLIN4, HABP2, TLL2, ZNF843,
RHOBTB1, NIM1K, NUFIP1, LYRM2, HUS1B, GALT, SMURF2, PRKACA, CARF, TWF1, FAM78B, LHCGR, PLOD3, GDAP1L1, FGD3, MT1E, NUAK1, SFTA3, TEX22, TM9SF1, ZNF101, CEP97, TCFL5, TSHZ3, MC3R,
ARHGAP25, SDHD, ACTL6B, FEZ1, STAB2, TRIP10, PPP4R3A, LYL1, RXRB, HSPA6, APC2, LY6G5C, RNASE11, MAP4K4, GPATCH8, NHERF1, SH3BGRL2, RPS13, LYPD6, ST6GALNAC4, TAS2R38, NDUFB10, UCN2, ALKBH5, S100A5,
TCF12, CRYBB2, UBE2F, CSTF2T, MOG, FTH1, NLRP2B, SLC67A1, TENM2, ICAM5, HBD, TMEM61, PSME3IP1, KLK10, ABCA7, TEKT1, ZNF44, SRI, SDHA, TRAJ10, MFAP4, RPL27A, TMEM258, NCOA4, RPS6KB2,
DYRK1B, SAPCD1, TIMM17A, LPIN3, SLC25A25, TSSK6, SLC22A1, ICAM2, PIGR, CDC25B, ERVW-1, KCNK13, PCSK5, COA5, CRTC2, PRR16, PCDHGA11, RALGDS, ANKRD37, ZNF221, SUN1, HIC1, CDH18, SMG8, BRD10,
ZSCAN12, HMX2, PACC1, KRT8, IQGAP1, EXOC3L1, IGFBP6, BCL2A1, STRADB, TRPC6, EML3, FAM120A2P, CCNF, FAM50A, CTNND1, HMHB1, NFX1, TRAV12-2, MSANTD2, RAB1A, LHB, HRH2, SACK1D, GNG8, OPRM1,
RAD51AP1, ZDHHC7, COPE, CYP2W1, CERS6, STYXL1, MINDY2, UAP1L1, ZNF608, FAF1, RNF31, DYNC1H1, FKBP11, BLOC1S6, PRB4, MCM9, CTSK, CRIPT, AMZ1, GALNT14, TMEM125, ANKRD33, YARS2, DNAI4, RGL2,
DPEP2NB, PPARGC1A, MMP24OS, GPX2, ZNF493, DEFB1, CEP170B, GATB, S100A7A, FAM120AOS, BAD, DNAAF9, NKX2-1, RALBP1, SKIL, ZDHHC9, AP3S2, ARHGAP28, UTP11, CFAP44, GMEB1, SERTM2, OSBPL5, KHDRBS1, PIGA,
RPS18, TFF3, LY6E, TMEM47, FOXJ3, TUBGCP4, VOPP1, FBXW7, UCP3, TLL1, IFIT5, IL27RA, SRPRA, SLC2A4, RPL14, SCN8A, SPAST, EIF2AK1, FZD7, NFIA, DYRK3, PDLIM7, CAMK1G, HLA-DMB, MROH5,
INTS4, KRT10, SBF2, MARCHF10, ARHGEF26, C1QL3, RSRP1, SH3PXD2A, TFAP2B, IL21R, POFUT1, SERPINB8, METAP1D, GPN2, DYRK2, HNF1A, TBX2, PDCD1, MKRN1, RAB12, SBK1, PARD6B, RBM23, GINM1, MBP,
PDK4, YLPM1, KLHL31, KCNAB2, ZNF547, FOXRED1, NTF3, DEFB121, HS6ST1, CAMK2B, HAUS7, RALGAPA1, FBLN7, PIP, PLPP1, TUBGCP6, UBR4, OPN3, TMOD1, CARS1
